Organism: Schizosaccharomyces pombe
Source: Gene Ontology annotations
Aspect: biological process
Evidence codes: IEA electronic annotation

Genes annotated directly (1):
- cki3 (serine/threonine protein kinase (CK1 family) Cki3): involved in, IEA

Further genes annotated to more specific terms (13):
sid2, pom1, pat1, plo1, ras1, sty1, pim1, cdc2, cgs1, pub1, cdr2, gef3, pka1

GO term: regulation of protein localization
Any process that modulates the frequency, rate or extent of any process in which a protein is transported to, or maintained in, a specific location.
Identifier: GO:0032880
Synonyms: regulation of cellular protein localisation; regulation of cellular protein localization; regulation of protein localisation
Parent terms: is a regulation of localization
Regulates: regulates intracellular protein localization
Child terms with annotated genes: regulation of establishment of protein localization (9); regulation of protein localization to nucleus (4); regulation of protein localization to cell division site (3); regulation of protein localization to cell tip (1); negative regulation of protein localization (4); positive regulation of protein localization (8); regulation of protein localization to cell periphery (4); regulation of protein localization to membrane (3)
